Gene set: regulation of blood circulation (GO:1903522)
Species: Danio rerio
Database: FishEnrichr library GO Biological Process 2018
Set type: genes annotated to a Gene Ontology biological process

Genes (25):
- ilk (integrin linked kinase)
- hrh1 (histamine receptor H1)
- mcu (mitochondrial calcium uniporter)
- foxn4 (forkhead box N4)
- grk5 (G protein-coupled receptor kinase 5)
- grk3 (G protein-coupled receptor kinase 3)
- parvb (parvin, beta)
- scn5lab (sodium channel, voltage gated, type V-like, alpha b)
- sgo1 (shugoshin 1)
- scn12aa (sodium channel, voltage gated, type XII, alpha a)
- melk (maternal embryonic leucine zipper kinase)
- plcg1 (phospholipase C, gamma 1)
- cacna1c (calcium voltage-gated channel subunit alpha1 C)
- atp2a2a (ATPase sarcoplasmic/endoplasmic reticulum Ca2+ transporting 2a)
- shox2 (shox homeobox 2)
- vdac2 (voltage-dependent anion channel 2)
- vegfaa (vascular endothelial growth factor Aa)
- plekha7a (pleckstrin homology domain containing A7a)
- kcnh6a (potassium voltage-gated channel subfamily H member 6a)
- isl1a (ISL LIM homeobox 1a)
- tbx2b (T-box transcription factor 2b)
- tnnt2a (troponin T type 2a (cardiac))
- gja3 (gap junction protein, alpha 3)
- slc8a1a (solute carrier family 8 member 1a)
- flt1 (fms related receptor tyrosine kinase 1)
